Organism: Homo sapiens
Source: ChEA3 tissue library, cervix
Content: genes co-expressed with the factor in samples of this tissue

Co-expressed genes (300):
PLXDC2, GPNMB, COL6A3, C14orf132, GREM1, ALDH1A2, DPP4, IL17RD, MGP, TENM4, PDGFD, CDH13, CCL11, STMN2, PTN, PCDH10, XG, MFAP4, LRRC17, CTHRC1, ARHGAP24, MOXD1, SPATA18, SGIP1, TMEM35A,
ACSS3, EDA2R, MLPH, TCEAL7, TMEM252, THBS2, PKIG, TMEM200A, RXFP1, KIAA1755, ADCY8, CORO2B, CDH11, SFRP1, CLDN11, FAP, CCDC178, COL21A1, CTSK, LUM, FIBIN, TMEM132D, PTGER2, PCDHGA12, UBL3,
ABCA6, STON1, CDO1, BRINP1, DOK5, PRSS35, OLFML3, MDK, NAP1L3, EMILIN1, SELENOP, RCAN2, KRTAP1-5, CASP12, TMEM215, LRRN4CL, AEBP1, GNA14, RSPO1, POSTN, RSPO2, IL33, PNMA8B, ASTN1, COL14A1,
KCND2, PLEKHH2, SULF1, AKAP19, CHRM2, HEPH, HYDIN2, BEX4, COL6A1, PAMR1, SPON2, NLGN1, HSPB2-C11orf52, TRIB2, COL6A2, ST8SIA2, PCDHGB7, LRCH2, PTGDR, C1QTNF5, CTSO, ISLR, RP13-565O16.2, MMP2, PRR16,
LTBP2, MTCL3, THY1, MFGE8, DNAI3, EPS8, TMEM204, CSRNP3, RAB9B, VIM, PCDHGA3, FAT3, SERPING1, RNF144A, PLXNC1, NEFM, NDN, LRFN5, PDZRN3, F2R, PCDHGB4, FNDC4, TMSB15A, GNG8, GTF2A1L,
BGN, MMP3, ANK2, CATSPERT, MAF, PCDH18, MFAP5, DACH1, ALDH1A1, SYT11, ESR1, RP11-703I16.3, PCDHGA11, DCN, MAGEL2, PDPN, RHOJ, KCNK2, PDGFC, LAYN, NR2F2, JAM2, METTL24, TEK, PLPP4,
MAGEH1, SPHKAP, ZNF502, VCAN, TP53INP1, EFEMP2, LOC100421166, MEGF10, GRIA3, SRPX2, HOXD12, LL0XNC01-240C2.1, MITF, SNAP91, AMOT, CYS1, PCDHB5, LRRN1, ADGRL4, PCDHA6, RP11-798K23.5, SGCD, HPSE2, H2BW2, VAT1L,
FRZB, GSN, HSPB2, DACT1, RIN2, CNRIP1, OLFML1, MYZAP, COL8A2, SNCAIP, MMP23A, RND3, COL24A1, CPXM1, ACVR1, MYO1D, TCEAL5, PTGFR, ARMCX1, TMEFF1, FAM162B, SNX9, TAGLN, TSHZ3, TCEAL2,
NR0B1, RBP1, CEMIP, MAP1B, ADAM33, MIMS2, ADAMTS7, PKD2, MAGED4, CLIP2, DCAF12L2, PCDHGB2, OR7E102P, RBM24, ZNF454, PLEKHA4, RGL1, WNT2, CMTM3, HOXD13, PTGES3P1, C1S, RBMXP4, DRAM1, CALD1,
MXRA8, TRPA1, MAP1A, COL1A2, TSPYL5, ABCA9, NIPAL2, B3GALNT2P1, SPOCK1, CYBRD1, PCDHGA4, GPRASP2, PCDHA2, CNTNAP3P1, NRP2, POMC, TPST1, KIDINS220, CYP7B1, ATP5PBP5, SERPINF1, DIXDC1, PURG, APPL2, MAGED4B,
LPAR1, TBC1D3E, SOX4, PCDHB3, SLC7A8, USP9YP21, HSPB6, ZC2HC1A, PRRX1, PCDHA3, RP11-848P1.7, TMOD1, MTATP6P16, CLIP3, CCDC149, C1R, GPR137B, RNF11, ETV1, PRKG2, KCNT2, TIMP2, MAN1A1, GAS2, AC009237.11,
COL1A1, MAPK10, ANGPTL2, RET, RP11-578F21.10, DDAH2, NFASC, PCDHGB3, ACE, BOC, SNX30, TMEM150C, ZNF521, AP000349.1, AP000349.2, PALLD, FMOD, SLC2A10, HSD17B14, KANK2, CTSB, ARMC9, PCDHA7, RP5-981L23.2, SLC40A1

Transcription factor: TCF4 (transcription factor 4)
